Organism: Homo sapiens
Source: Enrichr library PFOCR Pathways 2023
Set type: genes read from a pathway figure of a published paper
Resource: https://pfocr.wikipathways.org/

Genes (11):
- CDC42 (cell division cycle 42)
- CASP3 (caspase 3)
- IK (IK cytokine)
- CASP9 (caspase 9)
- TNF (tumor necrosis factor)
- EGFR (epidermal growth factor receptor)
- MDM2 (MDM2 proto-oncogene)
- ATR (ATR checkpoint kinase)
- STAT3 (signal transducer and activator of transcription 3)
- JAK3 (Janus kinase 3)
- EGF (epidermal growth factor)

Set: PMC6304355 F5
Study: PMC6304355
